# regulation of translation initiation in response to endoplasmic reticulum stress

Organism: Canis lupus familiaris
Source: Gene Ontology annotations
Aspect: biological process
Evidence codes: IEA electronic annotation

Any process that modulates the frequency, rate or extent of translation initiation, as a result of endoplasmic reticulum stress.

Genes annotated directly (2):
- NCK1 (NCK adaptor protein 1): involved in, IEA
- NCK2 (NCK adaptor protein 2): involved in, IEA

Identifier: GO:0036491
Synonyms: regulation of translation initiation in response to ER stress
Parent terms: is a regulation of translation in response to endoplasmic reticulum stress; is a regulation of translational initiation in response to stress
